condensed nuclear chromosome kinetochore (GO:0000778)
Danio rerio, FishEnrichr library GO Cellular Component 2018

Set type: genes annotated to a Gene Ontology cellular component

Genes (9):
dsn1, bub1ba, bub1bb, mis12, si:ch211-161h7, nuf2, mis18bp1, ndc80, bub1
